# tRNA (guanine(27)-N2)-dimethyltransferase activity

Organism: Bos taurus
Source: Gene Ontology annotations
Aspect: molecular function
Evidence codes: IEA electronic annotation; ISS sequence or structural similarity

Catalysis of the reaction: guanosine(27) in tRNA + 2 S-adenosyl-L-methionine = 2 H+ + N(2)-dimethylguanosine(27) in tRNA + 2 S-adenosyl-L-homocysteine.

Genes annotated directly (1):
- TRMT1L (tRNA methyltransferase 1 like): enables, ISS; IEA

Identifier: GO:0160248
Parent terms: is a N-methyltransferase activity; is a tRNA (guanine) methyltransferase activity
